# Increased stool alpha1-antitrypsin concentration

Organism: Homo sapiens
Source: Human Phenotype Ontology gene annotations

An abnormally elevated amount of alpha1-antitrypsin in the feces.

Genes with this phenotype in their diseases (1):
- NEUROG3 (neurogenin 3): congenital malabsorptive diarrhea 4 (OMIM:610370, 1/2)

Identifier: HP:0031686
Parent terms: is a Abnormal stool composition
